Disease: histoplasmosis
Species: Danio rerio
Database: Alliance of Genome Resources disease annotations
Description: A primary systemic mycosis that results in systemic fungal infection, has material basis in Histoplasma capsulatum var capsulatum or has material basis in Histoplasma capsulatum var duboisii, transmitted by airborne spores and has symptom nonproductive cough, has symptom headache, has symptom loss of appetite and has symptom muscle pains.
Identifier: DOID:1731
Synonyms: histoplasmoses
Parent terms: is a primary systemic mycosis
Evidence codes: IEA electronic annotation

Associated genes (8):
- mhc1uba (major histocompatibility complex class I UBA): implicated via orthology, IEA based on HLA-B (Hsa)
- mhc1zfa (major histocompatibility complex class I ZFA): implicated via orthology, IEA based on HLA-B (Hsa)
- mhc1zca (major histocompatibility complex class I ZCA): implicated via orthology, IEA based on HLA-B (Hsa)
- mhc1zja (major histocompatibility complex class I ZJA): implicated via orthology, IEA based on HLA-B (Hsa)
- mhc1zba (major histocompatibility complex class I ZBA): implicated via orthology, IEA based on HLA-B (Hsa)
- mhc1uma (major histocompatibility complex class I UMA): implicated via orthology, IEA based on HLA-B (Hsa)
- mhc1zda (major histocompatibility complex class I ZDA): implicated via orthology, IEA based on HLA-B (Hsa)
- mhc1zea (major histocompatibility complex class I ZEA): implicated via orthology, IEA based on HLA-B (Hsa)
